# Glioblastoma multiforme somatic

Organism: Homo sapiens
Source: miEAA, MNDR precursor

microRNAs (121):
hsa-let-7a-1 hsa-let-7c hsa-let-7e hsa-let-7f-1 hsa-let-7g hsa-let-7i hsa-mir-1-1 hsa-mir-101-1 hsa-mir-103a-1 hsa-mir-106b hsa-mir-107 hsa-mir-10a hsa-mir-10b hsa-mir-124-1 hsa-mir-124-3 hsa-mir-125a hsa-mir-125b-1 hsa-mir-125b-2 hsa-mir-126 hsa-mir-128-1 hsa-mir-128-2 hsa-mir-129-1 hsa-mir-130a hsa-mir-132 hsa-mir-133a-1
hsa-mir-133b hsa-mir-134 hsa-mir-135a-1 hsa-mir-137 hsa-mir-138-1 hsa-mir-139 hsa-mir-140 hsa-mir-142 hsa-mir-143 hsa-mir-144 hsa-mir-148a hsa-mir-149 hsa-mir-150 hsa-mir-151a hsa-mir-152 hsa-mir-153-1 hsa-mir-154 hsa-mir-155 hsa-mir-15b hsa-mir-16-1 hsa-mir-17 hsa-mir-181a-1 hsa-mir-181a-2 hsa-mir-181b-1 hsa-mir-181c
hsa-mir-182 hsa-mir-183 hsa-mir-185 hsa-mir-187 hsa-mir-191 hsa-mir-195 hsa-mir-197 hsa-mir-199b hsa-mir-203a hsa-mir-204 hsa-mir-21 hsa-mir-210 hsa-mir-218-1 hsa-mir-219a-1 hsa-mir-221 hsa-mir-222 hsa-mir-223 hsa-mir-23a hsa-mir-23b hsa-mir-24-1 hsa-mir-24-2 hsa-mir-25 hsa-mir-26a-1 hsa-mir-26b hsa-mir-27a
hsa-mir-27b hsa-mir-296 hsa-mir-299 hsa-mir-29b-1 hsa-mir-29c hsa-mir-30b hsa-mir-30c-1 hsa-mir-30d hsa-mir-30e hsa-mir-31 hsa-mir-328 hsa-mir-330 hsa-mir-331 hsa-mir-338 hsa-mir-340 hsa-mir-342 hsa-mir-346 hsa-mir-34a hsa-mir-361 hsa-mir-362 hsa-mir-370 hsa-mir-375 hsa-mir-376a-1 hsa-mir-378a hsa-mir-379
hsa-mir-382 hsa-mir-383 hsa-mir-425 hsa-mir-451a hsa-mir-483 hsa-mir-486-1 hsa-mir-503 hsa-mir-505 hsa-mir-516a-1 hsa-mir-519d hsa-mir-532 hsa-mir-542 hsa-mir-7-1 hsa-mir-7-2 hsa-mir-7-3 hsa-mir-9-1 hsa-mir-9-2 hsa-mir-92b hsa-mir-93 hsa-mir-98 hsa-mir-99b
